Organism: Danio rerio
Source: Gene Ontology annotations
Aspect: cellular component
Evidence codes: IBA biological aspect of ancestor; IDA direct assay; ISS sequence or structural similarity

Genes annotated directly (7):
- rae1 (ribonucleic acid export 1): located in, ISS
- rmdn3 (regulator of microtubule dynamics 3): is active in, IBA
- sack1d (scaffolding CK1 anchoring protein D): is active in, IBA | located in, ISS
- numa1 (nuclear mitotic apparatus protein 1): is active in, IBA
- bccip (BRCA2 and CDKN1A interacting protein): located in, ISS
- irag2 (inositol 1,4,5-triphosphate receptor associated 2): located in, IDA PMID:22542100
- katna1 (katanin catalytic subunit A1): located in, ISS

GO term: mitotic spindle pole
Either of the ends of a mitotic spindle, a spindle that forms as part of mitosis, where spindle microtubules are organized; usually contains a microtubule organizing center and accessory molecules, spindle microtubules and astral microtubules.
Identifier: GO:0097431
Parent terms: is a spindle pole; part of mitotic spindle
